Organism: Rattus norvegicus
Source: Gene Ontology annotations
Aspect: molecular function
Evidence codes: IBA biological aspect of ancestor; IEA electronic annotation; ISO sequence orthology

Genes annotated directly (1):
- B3galt6 (Beta-1,3-galactosyltransferase 6): enables, IEA; IBA; ISO

GO term: galactosylxylosylprotein 3-beta-galactosyltransferase activity
Catalysis of the reaction: 4-beta-D-galactosyl-O-beta-D-xylosylprotein + UDP-galactose = 3-beta-D-galactosyl-4-beta-D-galactosyl-O-beta-D-xylosylprotein + UDP.
Identifier: GO:0047220
Parent terms: is a UDP-galactosyltransferase activity; is a catalytic activity, acting on a glycoprotein
